Organism: Homo sapiens
Source: Enrichr library Jensen TISSUES
Set type: genes or proteins expressed in a tissue or cell type
Resource: http://tissues.jensenlab.org/

Genes (26):
ADAM33, ADSL, AGO1, ANLN, CDK12, DDX18, DFFA, E9PJC4, ENDOG, HAUS6, KMT5A, LGALS4, MAN2B2, MED22, MIX23, MRPL55, OXSR1, PSMD1, SNX33, TAF13, TIMELESS, TM9SF1, TM9SF2, TM9SF4, TUBGCP2,
ZW10

Gene set: S2_cell
